# hydrolase activity, acting on carbon-nitrogen (but not peptide) bonds, in cyclic amidines

Organism: Saccharomyces cerevisiae S288C
Source: Gene Ontology annotations
Aspect: molecular function
Evidence codes: IEA electronic annotation

Catalysis of the hydrolysis of any non-peptide carbon-nitrogen bond in a cyclic amidine, a compound of the form R-C(=NH)-NH2.

Genes annotated directly (3):
- DCD1 (deoxycytidine monophosphate deaminase): enables, IEA
- RIB2 (bifunctional DRAP deaminase/tRNA pseudouridine synthase RIB2): enables, IEA
- TAD3 (Tad3p): enables, IEA

Further genes annotated to more specific terms (14):
AAH1 ADE16 ADE17 ADE3 AMD1 CDD1 FCY1 FOL2 GUD1 HIS4 MIS1 RIB1 TAD1 TAD2

Identifier: GO:0016814
Parent terms: is a hydrolase activity, acting on carbon-nitrogen (but not peptide) bonds
Child terms with annotated genes: adenine deaminase activity (1); adenosine deaminase activity (3); cytidine deaminase activity (1); cytosine deaminase activity (1); dCMP deaminase activity (1); diaminohydroxyphosphoribosylaminopyrimidine deaminase activity (2); guanine deaminase activity (1); cyclohydrolase activity (7); adenosine-phosphate deaminase activity (1)
